Organism: Pseudomonas aeruginosa PAO1
Source: Gene Ontology annotations
Aspect: molecular function
Evidence codes: IEA electronic annotation

Genes annotated directly (2):
- alg44: enables, IEA
- alg8 (glycosyltransferase alg8): enables, IEA

GO term: alginate synthase activity
Catalysis of the reaction: GDP-D-mannuronate + alginate(n) = GDP + alginate(n+1).
Identifier: GO:0047643
Parent terms: is a hexosyltransferase activity
